Organism: Homo sapiens
Source: Enrichr library Rummagene signatures
Set type: gene sets mined from supplementary tables of open-access papers
Resource: https://rummagene.com/

Labelled down (20):
ARID5B CREB1 ELF2 EN1 FOXA2 HNF4A HOXA4 HSF1 IKZF1 IRF7 NKX3-1 NR1I2 PAX2 PAX5 SOAT1 SRY TAL1 VSX2 XBP1 ZIC3

Gene set: PMC4496176-oncotarget-06-8687-s003.xls-breast Down-Regulated-04141 Protein Processing In Endoplasmic Reticulum 29
Study: PMC4496176
